Relations of Homo sapiens CRYGN in MSigDB transcription factor motif sets, through Pathway Commons

CRYGN has its expression controlled by MAFG; NFE2L1.